D-xylose catabolic process
Canis lupus familiaris, Gene Ontology annotations

The chemical reactions and pathways resulting in the breakdown of D-xylose, a naturally occurring plant polysaccharide.

Identifier: GO:0042843
Synonyms: D-xylose breakdown; D-xylose catabolism; D-xylose degradation
Parent terms: is a pentose catabolic process; is a D-xylose metabolic process
Aspect: biological process
Evidence codes: IBA biological aspect of ancestor; IEA electronic annotation

Genes annotated directly (1):
- DHDH (dihydrodiol dehydrogenase): involved in, IBA; IEA
